Organism: Mus musculus
Source: Enrichr library MGI Mammalian Phenotype Level 4 2024
Set type: genes associated with a phenotype
Resource: http://www.informatics.jax.org/

Genes (25):
- Arhgef28 (Rho guanine nucleotide exchange factor 28)
- Ncoa3 (nuclear receptor coactivator 3)
- Ehd1 (EH-domain containing 1)
- Schip1 (schwannomin interacting protein 1)
- Nfkb2 (nuclear factor of kappa light polypeptide gene enhancer in B cells 2, p49/p100)
- Appl2 (adaptor protein, phosphotyrosine interaction, PH domain and leucine zipper containing 2)
- Nono (non-POU-domain-containing, octamer binding protein)
- Mrc2 (mannose receptor, C type 2)
- Fzr1 (fizzy and cell division cycle 20 related 1)
- Rhob (ras homolog family member B)
- Syne2 (spectrin repeat containing, nuclear envelope 2)
- Ptk2 (PTK2 protein tyrosine kinase 2)
- Rapgef1 (Rap guanine nucleotide exchange factor (GEF) 1)
- Plec (plectin)
- Sdc4 (syndecan 4)
- Fndc3b (fibronectin type III domain containing 3B)
- Palld (palladin, cytoskeletal associated protein)
- Zfand5 (zinc finger, AN1-type domain 5)
- Sgpl1 (sphingosine phosphate lyase 1)
- Arid5b (AT-rich interaction domain 5B)
- Egfr (epidermal growth factor receptor)
- Flnb (filamin, beta)
- Strip1 (striatin interacting protein 1)
- Appl1 (adaptor protein, phosphotyrosine interaction, PH domain and leucine zipper containing 1)
- Itgb1 (integrin beta 1 (fibronectin receptor beta))

Gene list: Decreased Fibroblast Cell Migration MP:0011708
